microRNA set: regulation of dendritic cell cytokine production
Species: Homo sapiens
Database: miEAA, miRPathDB GO Biological process mature

microRNAs (2):
- hsa-miR-198
- hsa-miR-548at-5p
